Organism: Homo sapiens
Source: DisGeNET, curated associations
Class: Disease or Syndrome

Associated genes (7):
- CFTR (CF transmembrane conductance regulator): score 0.33; CTD; 1 papers
- AZGP1 (alpha-2-glycoprotein 1, zinc-binding): score 0.30; CTD; 1 papers
- IL13 (interleukin 13): score 0.30; CTD; 1 papers
- MET (MET proto-oncogene, receptor tyrosine kinase): score 0.30; CTD; 1 papers
- PIP (prolactin induced protein): score 0.30; CTD; 1 papers
- PPP1R9B (protein phosphatase 1 regulatory subunit 9B): score 0.30; CTD; 1 papers
- RSPH4A (radial spoke head component 4A): score 0.30; GENOMICS_ENGLAND; 1 papers

Disease: Sinusitis
UMLS: C0037199
